# hsa-miR-3158-3p

Organism: Homo sapiens
Source: DIANA-TarBase v9

Targets supported by HITS-CLIP (1163):
TRIO, FOXN2, RCBTB2, TCFL5, CHCHD10, RICTOR, RAB5C, PIAS2, ZNF207, ZNF107, PAK1, UBXN4, TIMP3, SCAF11, RTL6, NUCKS1, MAP3K4, NDRG1, YY2, NDST3, TFRC, GOSR1, TBC1D9B, SEPTIN7, CDS2,
NOTCH2, HERC1, CCND2, SNU13, LZIC, NBEAL2, PHLDB1, PCDH17, MYO6, TLN1, RANBP6, GALK2, UBE2Q1, C7orf25, RAB35, KMT5B, DIP2B, CEP78, KMT5A, CDK5RAP2, BRWD1, CIP2A, CRELD1, MAN2A2, FBXO11,
ZC3H7A, MZF1, ATM, MBNL1, TUBD1, RMDN3, IPPK, CDK19, GAL3ST3, POGZ, PCYT1A, DCP1A, GIGYF2, NONO, CETN2, OSR2, HNRNPUL1, ESD, QSER1, ENSG00000289517, DCLK2, ANKRD17, NAV1, STRBP, PPM1A,
H2AC8, ZNF724, TBX2, MRTFB, PLCG1, RTL5, PPP4R3B, PHC2, CCPG1, TEAD1, TBL1XR1, SCN8A, TGFBR1, DGKZ, CHL1, DR1, SORL1, UBE4A, SETX, EPB41L3, PIAS3, HNRNPA2B1, ALG13, SPTLC1, GSPT2,
TMEM131, DBN1, RYR2, NDUFS1, SMURF1, CLINT1, NBR1, BIRC6, ANKRD50, KYAT1, ST20-MTHFS, NEDD4L, CDK12, SMARCA4, CTR9, CCP110, CDC25B, PSMD6, JUNB, KBTBD4, GRIK1, KLHL42, PCDH19, C1orf216, ABHD2,
ENSA, MAPK3, SND1, GFM2, PICALM, BHLHE40, ATP6V1B2, EIF3K, TATDN3, PRRC2B, METAP1D, CCDC34, ARFGEF2, ATL1, RNF216, MAP2K1, HLF, GPI, PBK, LNPK, INPP5D, GLCCI1, AKT1, PSMD14, ZFHX2,
DTNA, MTCH1, DBT, FHL2, FAM171A2, ZNF23, EGR3, ACTN4, PTPRA, LDAH, NEXMIF, ENSG00000272741, SPATA2, NUP160, XPNPEP3, ZFP37, ZIC2, EPAS1, LLGL2, CADM2, LATS2, DHRS7B, HNRNPA1, DELE1, NBAS,
TTC9, IQGAP1, HCCS, HERC2, MICAL2, SGMS1, HCFC1, GFPT1, GLIS3, MON2, NAXD, LEMD3, MIDEAS, MLEC, TOPBP1, TTC3, PRPF40A, ZC3H6, NUB1, EIF4A2, SETD5, STIM1, TUG1, ZNF644, GATA3,
BMS1, PUM2, ZNF257, PLCB1, CMTR1, UBE3A, UBXN7, DAAM1, HDHD5, PCDHGC4, CPLANE1, HADHA, CDH6, TPD52L2, DIP2A, RYR3, ATF6B, BLTP3B, ZCCHC3, TMEM177, MSL1, ZNF664, MET, TAF4, EEA1,
ENSG00000256646, KCTD3, BLZF1, SLC19A2, RNF149, STMN2, SNIP1, DDB1, ZBTB39, SH3KBP1, SRSF7, MAP1B, ZXDB, SCAP, CDC42BPB, PDCD11, ELOVL1, ABL2, MTFR1L, GET3, ANKRD44, PAX6, NUP153, HUWE1, CELF4,
VAT1L, PDS5A, MPPED1, SMIM8, PANK3, SAE1, SPTAN1, SRRM2, GTF2I, XPO6, STRN, TMEM183A, DST, MAPK8, ABI2, PRDM8, KPNA1, USP15, NLGN1, TPR, RPN2, IL34, PRRT2, SNN, TRIM2,
AQR, FAM124B, SFRP1, TCAIM, ARIH1, HCFC2, GBF1, ENPP2, ZNF75A, ZFP91-CNTF, HIC2, POU3F2, ALDH2, SCAI, ZBTB44, PXN, PAFAH1B1, SENP5, DYNC1H1, RBM39, ENSG00000289720, B3GALT9, CEP57, ACAD11, FAM171A1,
XKR4, RHOQ, ARHGAP35, KATNB1, ATXN7, MBOAT2, FGF14, RAD9B, KDM5B, TM9SF2, GPRASP2, MED12L, POU2F1, SNTB1, FGL2, ZNF460, SLC6A15, MRFAP1, STAT5B, ZMYM4, RBM3, C5orf24, NR2C2, RBPJ, GCC2,
B4GALT5, RAD54L, RTN4IP1, FOLH1, MRPL20, ZBTB20, EFR3A, ACTR3, TMEM33, SLC45A1, GCDH, DPYD, ZNF441, FBXO41, POP4, TTC1, ST13, ZMIZ1, CLPTM1, ZNF337, SCAMP4, SOS2, MSL2, ENSG00000260342, TTC28,
GOLGA4, TMED2, SUGP2, USP10, LMBRD2, IGSF9B, CNOT1, VPS11, ZFHX3, UBR4, PSMD10, GLCE, PEX5, CTSA, TOX3, PAPSS2, MYH10, MAZ, RNF144A, CUL3, RALY, TGFBR2, EPHA4, PADI2, HLCS,
PABPC1, KAT6B, ANKRD13C, SREBF2, GNAS, ZNF721, MLLT10, ATRX, DSP, YLPM1, SLC39A6, R3HDM1, TMEM237, ZMIZ2, NCK1, FRY, RPS6, UBE2C, SPTBN1, ZNF780B, GPR161, OSBPL8, ITGB4, KBTBD2, NIN,
PDE3B, EPB41, WDR47, BAG5, PPIG, USP47, IPO13, NLK, TIAL1, MPDZ, ZNF569, NEK6, LTV1, ANKRD12, SMARCC2, ENSG00000283201, ELMOD1, NME7, SNX5, SMAD4, CDAN1, GPATCH1, EHBP1, ZBED6, LOC112694756,
BCR, PPM1K, PPFIBP1, ASCC3, VPS13A, PMS1, PPP1R13L, LZTR1, ZNF146, HSPD1, AUTS2, NFE2L2, KIF2A, SCARB2, CACNA2D1, AKAP13, PEBP1, HELQ, RFT1, BRD10, NRIP1, SHANK2, DIP2C, INO80D, GLS,
NFKBIL1, GTF3C1, CCNA2, SBNO1, SF3B3, TRIB1, MAGED2, PTPRZ1, TTC14, KTN1, RPIA, STX2, DMXL1, USP5, AGPAT5, UPRT, SLC5A3, ATP5F1B, UHRF2, PKN2, FGFR3, ENSG00000258461, GFRA1, CHD2, HIPK2,
RAI1, MMUT, UBL7, CLASP1, NLGN2, ZNF629, PRKCA, MECOM, ENSG00000288550, LMBRD1, ZBTB10, GRB2, PI4KA, APOO, MSH2, SPIN2A, BTBD8, CAMKK2, PHC3, TMEM205, SEL1L, SLMAP, DPP8, ASXL3, INSYN1,
CPEB2, TMEM9, CNOT2, LRPPRC, NOVA1, MTHFD1, RIMBP2, SMG7, PRPF8, KLHL12, IGFBP5, DNMT1, PHF3, COPB2, SUPT6H, SEC61A1, CAMTA1, ECPAS, PHF6, SLC36A4, ENSG00000261611, THBS1, FMN2, RSPRY1, ATP2B4,
EIF3H, TP53RK, SPCS3, CIT, HECTD4, NABP1, FZD2, MDM2, GCH1, EMC1, TP53INP2, ZHX1, MED15, MKX, SCG2, PIK3C2B, PTPN1, XPO5, GNPAT, TRIM28, TNFRSF19, DLG4, MED13L, CAMKK1, HNRNPA1L3,
TIMM50, BAG4, MAST4, STAT6, ZKSCAN1, ZBTB34, STT3B, MAN1A2, RBAK, NCOA4, TP53BP2, KRR1, SNX27, LYPLA1, YWHAH, RPN1, ZDHHC9, SLITRK1, LIG4, CELF3, RBM15B, CLYBL, PTN, COL4A5, AKAP1,
NFYA, NEMF, ZNF106, MAPK8IP1, RAP1B, ZNF445, YTHDF1, CFAP221, LONRF1, DDX24, GANC, ALDH1B1, INPP4A, SLC4A7, MBD5, CCNK, ZNF606, VARS1, NPHP3-ACAD11, RORA, RHBDL1, TF, MDN1, ALPL, TGFBRAP1,
BRCA2, PON2, TTBK2, KDM2A, CNBP, MON1B, CDKL5, BICD2, RIMS4, SPIN1, CEP76, RANBP3, TOMM34, LGALSL, PLEKHA7, PITPNB, SRF, USP25, HERC4, NFIA, ZNF66, NYAP2, MIS12, SMC1A, ZZEF1,
BCL11B, PCBP2, ANGPT2, ZNF827, CLCF1, SYT14, RAI14, MYLIP, ANKS1B, PLPPR4, ASH1L, CASTOR2, CCDC117, PPP6R2, NRP1, RELN, SAV1, ZFR, LMO2, MCM3AP, MDM4, GREB1L, TPX2, RRP1B, CDK6,
ACACA, SESTD1, RANBP10, ENSG00000280893, E2F3, MAPK9, ENSG00000288725, CELSR3, ASB8, DDX60L, GOLPH3, CLPX, PEG3, ADAM10, ARID1A, ANKFY1, GNB1, BLTP1, AVPI1, ZFC3H1, MDH1, EFTUD2, SPTBN2, MTF2, UQCC2,
COPB1, LYST, DOCK7, ZBTB18, ZNF74, SLC4A8, KAT2B, SPART, DHX9, SPAG1, MAP7D2, INTS11, ENSG00000272897, PTGFRN, ST7L, ENSG00000285839, UMAD1, TRIM37, PRKG1, H4C13, KPNA6, REEP4, HMGXB4, KLF9, RAB7A,
PEX26, PELI1, CNNM2, ENO1, NAA25, PPL, PTGES3, DNAJC13, MAP3K3, PHF13, ZDHHC23, SMARCA2, RPS14, SUN2, FAM199X, LAMA1, TUBE1, GCN1, IFIH1, ENSG00000257767, REEP5, HIVEP2, ZSCAN25, CTPS1, GBE1,
COPS7B, SNX11, UFD1, CTIF, CILK1, SAP18, ELAVL3, MEX3B, RPSA, HM13, PHACTR1, RORB, RPRD2, ZNF304, WDR1, LNPEP, EXOC2, CTNNA2, ACVR1B, CHD8, NR1D1, GPHN, CUX2, LRRC4, SEPTIN4,
ARCN1, ZNF609, HARS2, PRCP, PLP1, UBTF, PRKAG2, TOP2A, PGK1, ABCC9, MYCBP2, PHIP, CDK2, RNF213, MORF4L2, ETV1, HADHB, SMARCA5, CSTB, BMP2K, ZBTB47, COPG1, RRN3, CLTC, AKAP6,
LIMCH1, IARS1, TENM3, USP38, NDFIP1, DOCK3, IVNS1ABP, TULP4, RABGAP1L, RFC3, EIF1AX, SGSM1, BUD23, CCDC88A, PTPN2, GAB1, VPS41, NNT, FKBP4, SUCO, RPS6KA6, EXOC4, WDR44, FZD3, KPNA5,
TIMM9, ACAT1, ATP6V1E1, HSPA8, KMT2A, ZNF276, GJC1, RBM14, HSPA4L, BRK1, BACH2, ZNF384, TRIP4, BSN, G3BP2, PHLDB2, LATS1, GRAMD1B, SLC12A2, PDPK1, CAMK2B, TNKS, BAZ1B, JADE1, TP63,
DCAF6, USP8, FBXL7, ITPR1, RAB11FIP4, CHMP4B, SYT4, MTOR, OGFRL1, TARDBP, NF1, YAP1, ENSG00000285238, PCDHB12, SIDT2, BMPR2, TENT4A, JARID2, ATP11A, PARK7, CENPO, MMS22L, ATL3, BCL9, NR4A3,
RHOT1, MRPS23, STK35, USP32, SRSF2, DROSHA, MTHFS, FAT3, C6orf62, PWWP2B, APOLD1, ZNF462, USP7, IREB2, RNPS1, PLTP, RNF40, PPP5C, GALNT13, COL4A2, HMGA1, MSH6, DEGS1, FAM168B, ARFIP1,
NELL2, PPP2R2D, GUCY1B1, ANK2, SCAF8, ITPK1, CHD7, MGAT5, MTMR3, MYH9, NAA15, PSMD11, MAPK14, CCT4, CCT5, SRP68, SLC7A5, VTA1, TIMELESS, LGALS8, SMC2, FRYL, KIAA1549L, TKT, CTTNBP2NL,
CHD4, C3orf70, ZFHX4, SPINDOC, CRACDL, MAP3K21, NCOA1, AFF4, HNRNPA3, DDX47, CARS1, ARID5B, ZNF655, ARMCX1, PRRC2C, PRLR, ADCYAP1R1, SATB1, ATAD1, BAZ1A, PTPRD, ZNF48, ICAM5, TNRC18, CSRNP3,
UBN2, ZNF502, KIF1B, KSR2, MTCL2, ACAP2, PURA, MACF1, CAMK1D, ITCH, ZDHHC7, CEP350, FANCL, USP34, SMOC1, ALDOA, MKNK1, ZNF84, DNM3, CCDC47, KIDINS220, CTDSPL2, KAZN, MRE11, PCNX1,
DTL, KDM3B, ACTR1A, FKBP5, VPS13D, NSD1, PDE2A, HIF1A, SRGAP2, CHD6, PPP3CA, SLF2, FOXF2, C6orf136, NUDT21, ARHGAP26, FKBP3, PRKDC, HIPK3, TXNDC12, AP2B1, CCDC149, UNC13C, METTL14, ZNF121,
MT-CO1, APPBP2, CCAR1, WWTR1, WSB2, MGA, BSDC1, MED1, ACYP1, CMBL, PEX11B, GRIA2, EHMT2, TRRAP, SREK1, H4C1, C2orf76, ANKRD52, DEPDC1B, MAP2, PELP1, SNAI1, MRPL15, SETD2, GATAD2B,
APEX1, CEP41, RPRD1A, TSHZ1, POLA1, PAK2, TXLNG, CHGB, IL6ST, RUBCN, REPIN1, NUFIP2, DNAJC7, EPRS1, POLDIP3, RTF1, IL6, TLN2, CARMIL1, SYNRG, MERTK, PITPNC1, JAKMIP2, RHOV, COL6A1,
IQSEC1, ARMH3, PLD3, LHX9, PI15, RPL4, ABCE1, FTL, ZFP91, PYGL, UBR5, SLC30A9, RABEPK, H4C5, PPP6R3, NFXL1, ENSG00000257065, ZNF12, CAPN7, NCAM1, TSC1, BCL6, EZH2, DRC4, XPOT,
CNTN1, CACNA2D2, ASAP1, MYO9B, EIF5B, VCAN, SYNE2, EFEMP1, SEC24A, PCDH18, DLC1, ZNF25, C1QBP, PGAP4, RPP14, CCNL1, NFS1, ZMYND8, NBN, IPO9, NCKAP1, SPOPL, FAM120A, CKAP5, RBM10,
CLK2, XPO4, MED12, PHLDA1, ZNF518B, NXF1, ATXN1L, KCNIP4, CNR1, SEC24B, KLHL7, ARL6IP1, TAOK1, LASP1, SEMA6A, ZBTB24, ZC3H11A, SERPINI1, NIPBL, CEP70, RGS3, ROCK2, BCLAF1, SLC35B2, NPEPPS,
DSTYK, INTS7, LRRC42, ASNS, ADNP, GRIN2A, SCAPER, SREK1IP1, ADD1, ZBTB5, PRDM16, USP31, SLAIN2, CSMD3, RPUSD4, SCRN1, CELSR2, LIFR, OSBPL2, NOC3L, DLGAP1, SYNPO2, FOXP1, KLHL5, ZNF184,
RBBP6, SDC3, DDI2, ZNF335, TMEM69, SALL4, ARPP21, CSPG5, SRSF5, TTC17, ANKRD28, RAB14, GSAP, DCLRE1B, TBK1, POMGNT2, ATP2A3, TJP1, ZNF558, ZNF471, NAB1, HTT, OS9, PIAS1, HTR3B,
RNF5, WAPL, DDX6, ATG4A, ATP6V1A, TIGD1, UACA, GALNT3, GABRA4, DENND4B, RBM15, BAG1, MARCKSL1

Targets supported by HITS-CLIP, PAR-CLIP (14):
- GSPT1 (G1 to S phase transition 1)
- TUBB (tubulin beta class I)
- NACA (nascent polypeptide associated complex subunit alpha)
- CELF1 (CUGBP Elav-like family member 1)
- NR3C1 (nuclear receptor subfamily 3 group C member 1)
- LARP1 (La ribonucleoprotein 1, translational regulator)
- CANX (calnexin)
- PRR14L (proline rich 14 like)
- HSP90AA1 (heat shock protein 90 alpha family class A member 1)
- H4C16 (H4 histone 16)
- USP37 (ubiquitin specific peptidase 37)
- TNPO1 (transportin 1)
- XRCC5 (X-ray repair cross complementing 5)
- PLPPR1 (phospholipid phosphatase related 1)

Targets supported by PAR-CLIP (61):
ARHGEF3 BUB3 C21orf91 CAPZA1 CDV3 CEP250 CHM CPS1 CTNNB1 DCAF12 DCTN2 DDX39B DHX15 DUSP7 EIF1 EIF3A EIF4G3 FARP2 FBXL3 FEM1C GNA13 H2BC7 H3-3B H4C14 H4C8
HNRNPL HSP90AB1 IER3IP1 IP6K2 KDM4B KIF2C LDHB MAPKBP1 MCM7 MED17 MTPN NDST2 NOL4L NUCLEOLIN PRPF3 PSMA4 PSMA7 PSMD3 RAB11A RIMOC1 SERTAD2 SFXN1 SON SSRP1 TCF3
TMED7 TRIM56 TRIP12 TSLIG3A TTN TUBA4A VCP VMA21 ZNF281 ZNF367 ZNF850
